Organism: Homo sapiens
Source: Harmonizome dataset Allen Brain Atlas Adult Human Brain Tissue Gene Expression Profiles
Set type: tissue
Association: gene-tissue associations by differential expression of gene across tissues
Measurement: gene expression by microarray

High expression (240):
SLC38A11, EMILIN3, SLC35E1, PNLDC1, LYSMD4, BRINP1, VCX, TRMT2B, FAM13B, RPL23AP64, NPBWR2, PRDM15, TASP1, ZBTB7A, PELI3, EVI5L, FAM86DP, STOX2, ZNF358, MAST4, SLC25A12, VCX2, GRHL2, FBLN7, ZNF641,
ETV4, ZBTB21, SCN1B, RTKN2, ANKS3, HES6, ZNF839, TRIAP1, AKAP7, MGC16025, PLAGL1, VIPR2, MET, ETV6, NPHP4, ATP9B, KCNT1, SV2A, ITPK1, SEPHS2, DPP4, RAB40C, ARL2BP, WDR4, ARFGAP1,
SIRT5, PCDHB10, BEAN1, RAD51C, LOC652276, KCNA2, PEBP1, POTEF, DGCR2, MARS1, TACC1, ZNF557, SEPTIN8, SGCG, FES, ATG9A, MED9, TRAPPC12, DUSP7, RNF121, MRPL16, NKPD1, ASPNAT, MRPS30, PCDHB14,
SH3RF2, CACNG7, CLN6, CCDC47, SMYD5, EHD2, GK, MRPL33, PES1, NELFB, KRTDAP, COL5A1, PHF21B, CYTH3, ATP2B2, NR3C2, SLITRK3, UCN, MOK, IGFL4, DHX33, TRAF7, MYO19, GAL3ST2, PDIA5,
SEMA7A, TNFAIP1, JDP2, ANKRD16, DNAH1, SERTAD4, DUSP8, EVL, KREMEN1, ATP6AP1L, VSIG1, UBL7, BRSK1, PNMA1, HRH2, CHGA, CENPBD1P, PPL, CDKL1, AMMECR1, RAB40AL, ZFYVE27, CCNO, SCN5A, P4HTM,
IPO5, PAK6, PCDH7, SPIRE1, POLDIP2, TENM2, PLEKHM2, SOST, ING1, GRXCR2, SPINK2, CORO6, OPRD1, ABHD17A, MAP4K2, MDH1B, PDE8B, CDK5RAP1, CAMKK1, PP12613, TMEM223, ATP2B3, CCL1, ZSCAN5B, SEC24C,
ADAT1, AARS1, PI4KAP2, YOD1, FECH, LRRC75A, RLIG1, NT5C3B, FOXRED1, NPAS1, NAP1L2, ATP6V0A1, DPP8, VSTM2A, MFHAS1, PEX5, ATP5MK, NAGPA, SPATA22, CDC42EP3, MAT2B, MAP3K13, FFAR2, SSBP3, ACTN4,
BID, MPC2, THPO, SPAG6, RAI1, OXGR1, TDRD1, TSC22D1, NECAB3, C1QTNF4, CMTR1, LARP1B, IL7R, EEF2, RPUSD1, TAF4B, SYN3, GFRA2, LOC440084, TPMT, NELL1, TCOF1, MAP10, ZSCAN12, SOSTDC1,
CAMTA2, TMEM127, BCOR, PPP2R2C, SLC29A1, SLC39A2, PAPSS2, RAD54B, NCALD, NCOR2, MYBPHL, RASA3, UNC13B, GPR161, STAT4, AFAP1-AS1, RNF157, ANGPTL8, TRIM44, NPLOC4, POU6F2, EDNRA, MBD3, RFX8, GLB1L3,
PNKD, STRBP, FERRY3, SLC25A52, TTC28, BMP8A, SPTSSB, RGP1, OR3A2, DRP2, POU6F1, KATNB1, DAG1, GTPBP6, NPFFR1

Low expression (468):
FTMT, CRCT1, KAAG1, ZNF137P, EIF5B, GH2, TRGV5, FFAR4, GCK, AK7, CIPC, SPATA32, FOXR1, TIGD4, FAR2P1, TIMCCP1, SPPL2C, LOC100287852, LOC391722, SLA, FSAF1, SPEM2, EXOC3L2, OSTCP1, EME2,
MDFI, PLIN4, OR4F3, PIP, RUFY3, TFAMP1, SCRT2, NPY4R, OR6M1, OR1D2, FRMPD3, ZNF185, RAVER2, RNF222, FKTN, CD1B, B3GNT8, LINC01126, TAAR5, IPO4, TMEM174, C8orf82, IFI35, ADAM7, LRRC37A17P,
POLD1, NYNRIN, AK9, C15orf40, RGS13, ZNF486, RABL3, SWSAP1, LOC100131785, RBM12B-AS1, MANF, CLTCL1, OPRM1, PCED1B, MAB21L2, TDRD12, SHANK2-AS3, PRM2, SCNM1, ZNF528, KRTAP2-1, DYTN, C6orf141, NCAPG, HMGB1P16,
MAPT-AS1, NKX2-5, OR2T6, KRT78, FSCN2, CFAP300, ZNF624, CSNK1A1P1, GLYATL1P4, LOC728470, C11orf42, KCNJ1, SH2B2, ARHGAP12, NEK8, NIBAN2, ATP5F1EP2, LOC729887, SNAP29, DRICH1, OR10V1, AGAP2-AS1, CRACR2B, LGR4, VAT1L,
PHGR1, LOC100129478, UGT2B10, COMMD6, MYMK, HMGCS2, SNX2, TREX1, TGIF2, BLZF1, IFT74, ALPG, DIRC1, CD83, ACP4, NUCB2, SPATS1, H3C2, SMTNL1, SP100, G6PC1, FABP5, OR13A1, URI1, B3GALT5-AS1,
TTPA, HOXD8, DCDC2B, CILP2, DAPL1, ZBTB22, LOC124685, TAL2, RBAKDN, OR4A15, IL27, WFDC3, HCG27, ROPN1, FAM238B, DDR2, DDX52, FOXA3, TCEA3, HAND2, LOC440434, VGLL3, ARHGAP45, TENM1, HCN3,
TXNRD3, CCDC66, LRRC3B, LOC642852, PEX10, NDUFS5P2, BCLAF3, ZNF788P, LINC00663, LRP6, BTN2A1, KLK3, C12orf75, GJB7, LOC649330, ACP3, GDNF, TMEM272, SPACA3, TOMM20L, LINC02913, RHBDD3, GMNC, KRABD1, UBA52,
OR2T33, ADAMTSL4-AS1, RUSC1-AS1, H3C10, C9orf163, FZD7, LOC100286895, ACKR5, TNFRSF13C, TESMIN, CLRN2, ATP5PDP3, PSTPIP1, AGXT, SPRR2C, SBF1P1, MRGPRG-AS1, IGFL3, FAM182A, NEDD4, OR7G1, ZNF285, LSM7, UMOD, ZNF19,
OTOF, TOPORS, INKA1, PYGL, KLHL13, SERPINB2, LRG1, FHIP2B, CD19, PNN, ZFP69, NXN, ANP32E, EVPLL, ZNF83, OR2B11, RAB39A, MGC70870, LOC148709, RIT1, ANGPT2, LBX2-AS1, MFRP, NKX6-3, HNF1A-AS1,
MAN1B1, ASIP, CHCHD2P6, MLNR, TRIM27, TAS2R41, LOC286359, COX6A2, IRGC, EDA, TSPAN11, WNT11, LINC02693, LOC644135, PPBP, NXF5, MUC2, ZNF613, BAG2, FABP5P3, HSPA6, RPL17P50, GJA8, APOL4, ZNF737,
OR11A1, STGC3, FBXO15, ITM2B, GPR152, CC2D2A, TMEM40, LDHC, IGSF10, ZNF816, NPW, S100A5, UBE2NL, LOC100287525, CCIN, ANGPT1, LOC100130100, ZFP90, ZC3H13, ZNF227, LPAR5, CD99P1, LOC401242, TOGARAM2, ARHGAP27P1,
MTND4P12, SIX3, GRB7, VSIG10L, RPS6KA1, C6orf52, GABARAP, CD164L2, PHF10, WTIP, AGBL2, PPARA, GNRH2, PRDM6, ZNF157, SLC1A7, EPB41L4A-AS2, H2AC21, MTHFS, COMP, LPIN2, CDC50B, SLC44A3, TPM3P9, KRTAP13-4,
GIMAP2, DNAJB13, H2AC12, CYP11A1, APTX, GOLGA8EP, IGF2-AS, ANPEP, LRRC36, TAAR8, TBATA, ASB16, FBXO24, OTULINL, PMS1, FITM1, PM20D2, C1QC, INCA1, ZC2HC1A, UFM1, RNGTT, KRT85, UBE2DNL, OR2A14,
OR10G2, ZNF733P, B3GNT6, IL4I1, ASPH, LINC00315, GOLT1A, LOC440570, ULBP1, PGM5-AS1, TRIM64EP, CD300LB, TTC1, ZNF784, RPH3AL, PRSS36, PCBD1, RABGGTB, TEX44, CXCL3, ALOX5, GJA10, CNPY1, CSF3R, RSU1,
NKX2-3, LOC284648, ZBTB7B, ABCG8, LOC100129434, OAZ3, ZNF107, TMEM182, ZNF572, SSBP1, FZD9, MYRF-AS1, KRTAP1-3, DNASE1, EZHIP, CXCL6, AURKC, CSAG4, FABP1, SPATA31J1, ZMAT1, CENPK, EIF5AL1, ZHX2, KDELR3,
ANKEF1, PRSS8, STT3A, CETN3, TEDAR, DLX3, ZNF962P, KRTAP5-1, IVL, LY6G5C, GLTPD2, DSTNP3, CIMAP1C, UFD1, CHUK, E2F5, MYH15, ATG12, EBP, CFAP107, OR10A4, ITGA5, TMEM255A, NMRAL1, NLRP9,
MYADM, IL9R, SLC17A4, KRTAP2-4, RBM45, CABP7, ZC4H2, TMED7, WDR49, NEUROG1, UBXN7, SCUBE2, CSNK1A1L, LOC646517, KRTAP4-11, TMX1, AFDN-DT, H1-9P, GPX5, GPR160, KCNMB1, PTPN22, APCS, C18orf32, MMP14,
OR4K2, MIR99AHG, LOC284926, C20orf181, GGT8P, PINLYP, KRTAP20-1, ZNF812P, ATP8B3, ANO7, RNF126, CPAMD8, PSMG4, ANKRD33, CEACAM1, BCL2A1, SARNP, SLC12A4, OR2W5, FNDC3A, ECHDC3, NUPR1, SIX6, CSAG1, IFI27L2,
TMEM52, CHST13, LHX8, B3GNT5, CCDC112, RAPSN, SAMD9, SMR3A, DNAJB7, FMC1, OR2B2, MMAA, SMCR5, SLC22A4, RPL24, SLX9, ZNF69, IHH

Set: lingual gyrus, right, peristriate
